Disease: Exencephaly
Species: Homo sapiens
Database: DisGeNET, curated associations
UMLS: C0266453
Class: Congenital Abnormality

Associated genes (28):
- CECR2 (CECR2 histone acetyl-lysine reader): score 0.33; CTD; 1 papers
- FOLR1 (folate receptor alpha): score 0.31; CTD; 1 papers
- PAX3 (paired box 3): score 0.31; CTD; 3 papers
- GRHL3 (grainyhead like transcription factor 3): score 0.31; CTD; 1 papers
- NAT2 (N-acetyltransferase 2): score 0.30; CTD; 1 papers
- BHMT (betaine--homocysteine S-methyltransferase): score 0.30; CTD; 1 papers
- CSF2 (colony stimulating factor 2): score 0.30; CTD; 1 papers
- CYP1A2 (cytochrome P450 family 1 subfamily A member 2): score 0.30; CTD; 1 papers
- FOLR2 (folate receptor beta): score 0.30; CTD; 1 papers
- GLI3 (GLI family zinc finger 3): score 0.30; CTD; 1 papers
- IFNG (interferon gamma): score 0.30; CTD; 1 papers
- INS (insulin): score 0.30; CTD; 1 papers
- MTHFD1 (methylenetetrahydrofolate dehydrogenase, cyclohydrolase and formyltetrahydrofolate synthetase 1): score 0.30; CTD; 2 papers
- MTHFR (methylenetetrahydrofolate reductase): score 0.30; CTD; 1 papers
- NPY1R (neuropeptide Y receptor Y1): score 0.30; CTD; 1 papers
- PRSS8 (serine protease 8): score 0.30; CTD; 1 papers
- PYY (peptide YY): score 0.30; CTD; 1 papers
- RRM1 (ribonucleotide reductase catalytic subunit M1): score 0.30; CTD; 1 papers
- CCL2 (C-C motif chemokine ligand 2): score 0.30; CTD; 0 papers
- SKI (SKI proto-oncogene): score 0.30; CTD; 1 papers
- TBXT (T-box transcription factor T): score 0.30; CTD; 0 papers
- ZIC2 (Zic family zinc finger 2): score 0.30; CTD; 1 papers
- SPINT2 (serine peptidase inhibitor, Kunitz type 2): score 0.30; CTD; 1 papers
- GHRL (ghrelin and obestatin prepropeptide): score 0.30; CTD; 1 papers
- VANGL2 (VANGL planar cell polarity protein 2): score 0.30; CTD; 1 papers
- FUZ (fuzzy planar cell polarity protein): score 0.30; CTD; 0 papers
- VANGL1 (VANGL planar cell polarity protein 1): score 0.30; CTD; 2 papers
- ZIC5 (Zic family zinc finger 5): score 0.30; CTD; 1 papers
